Organism: Homo sapiens
Source: ChEA3 tissue library, lymphatic
Content: genes co-expressed with the factor in samples of this tissue

Co-expressed genes (300):
RPS24, CCL19, RPS20, FOXG1, RP3-395C13.1, IL17REL, RP11-168A11.4, CCDC73, RP4-798A17.5, RPS7, LORICRIN, CD1D, WIF1, VN1R85P, RP11-703I16.3, RP11-215D10.1, IGHV3-15, DRAM2, UPK3BL1, RP11-407N8.4, RP4-635E18.9, RP11-240G22.1, AC012314.1, AC012314.2, AC012314.3,
AC012314.4, AC012314.5, AC012314.6, LAMTOR4, PRPF39, DCANP1, PNLIP, RP11-420C9.1, RPL39, AGER, TRIM64B, GTF3A, NDUFB1, RP11-768G7.1, RP1-228P16.1, ARGLU1, HTR5A, FAM156B, AL513523.1, AL513523.2, RP11-407P18.1, RP11-65J3.6, CDC16, IGHV3-57, RP11-583F2.6,
NSUN5P2, RPL36A, RWDD3, FATE1, RPL35, RPL24, ASCL1, ALPK2, GSAP, FKBP3, URAD, ARHGAP4, RGS10, POU3F3, ERICH2, TRBJ2-6, CLK4, MZB1, RPS17, ATP5MC1P1, IGKV1-22, PFDN5, PRG2, RP11-79D8.2, IL18,
SLC27A6, PYROXD1, RP11-974F13.1, PABPN1, MSTN, CH507-9B2.9, ARMC12, AC016700.6, USF1, IGHV1OR15-1, RP11-294C11.4, ZMAT1, RP11-83M16.4, SDR9C7, MMP26, RPL6, ZNF700, PLEKHG7, STOX1, IZUMO4, CSN1S1, EDDM3B, IFI27L2, RASSF4, CSTA,
SAMD1, RPL38, TIA1, ZBED5, AC009474.2, ERH, PCP2, AMY2B, TMBIM7P, RPS6, AC011515.2, PFDN6, CD1C, PCMTD2, RASSF6, ZIC2, EIF3E, CPA5, SHISA3, RPS3A, NPAS1, NUDT1, KLHL41, RPL23, KRT31,
FDCSP, EBI3, MRPS18CP4, RPL37, RBM6, C19orf18, CIRBP, LGALS2, WFDC5, HESX1, NKAIN4, ZNF266, MT4, CCK, AC110615.1, RPL39P38, TTC41P, TRAJ61, TRA2A, TRMT1, MRPL20P1, HNRNPKP5, LGALS7, RPS28P7, NR1H3,
NAPSB, VN1R46P, IGKV1D-39, AC131056.6, OR2B6, RPL26, TRBJ2-5, ANAPC4, CLPSL2, RPL12, TNNC2, KRT32, NTF4, TRIR, PNMA5, FAM78B, RP11-437B10.1, LCE1B, RHOXF1, RP5-1047A19.6, ERMARD, C6orf62, HLA-DPA3, COL17A1, RHPN1,
TRBJ2-4, RP11-643G16.3, DAZL, SNRPA, LUC7L, LDHAL6DP, RP11-673C5.1, DMRT2, PCDHA13, LY6H, TOMM6, PRL, RPL9P8, TMSB4XP8, RASA4, CCZ1B, RPS19BP1, RP1-159A19.3, NDUFA13, RP11-514P8.6, IFNGR2, KRT15, SSTR3, RGL2, FAM187B,
VPS29, HLA-DRB4, CDH12P2, BLNK, SPRR2D, SERPINB13, AC012671.2, NFKBIE, CCNB1IP1, DUSP26, GRIA4, RP3-418A9.3, EIF3M, GET4, H2AZ2, AP000362.1, AIRE, RBIS, TAF11, GSX1, AC090954.5, TBC1D10C, FANCL, SGPP1, SEM1P1,
LL22NC03-24A12.9, KRT10, AHSA2P, RPL4, IL37, LACRT, THOC1, IGKV2OR22-3, HMGN3, RBM26, NPL, CPT1B, CTXN3, CTD-2105E13.6, C2CD5, RP11-97N10.1, MAP4K1, AC011155.1, RSL24D1, RP11-11N6.1, GTF2IP1, NPC2, RP11-158I9.1, SNRPD2, RPL18A,
CCM2, HAND1, PPP1R3A, ATP5ME, PRDX4P1, GKN1, RP11-46B11.2, RP11-616K6.1, RP11-622J9.1, DGAT2L7P, TUBBP9, NXPH2, RP11-483E23.2, AIP, SAP25, TTC32, RPL29, SETD6, POLI, DEFA8P, RPL36, RP11-263C16.2, TRBJ2-7, OR7E140P, CBX3,
LUC7L3, RPS20P35, RPL39P34, ENO3, SPINK5, NUP42, FOLR2, RP11-725G5.3, PLA2G7, RFXANK, DSC3, CCL11, RP11-510M2.8, CEPT1, RPS21, FAU, GS1-304P7.1, NAT14, DDX39A, PPP1CC, MYL1, CLEC10A, GAST, CTB-88F18.3, CRCT1

Transcription factor: ASCL4 (achaete-scute family bHLH transcription factor 4)
